# detection of cold stimulus involved in thermoception

Organism: Mus musculus
Source: Gene Ontology annotations
Aspect: biological process
Evidence codes: IMP mutant phenotype

The series of events in which a cold stimulus is received and converted into a molecular signal as part of thermoception.

Genes annotated directly (1):
- Grik2 (glutamate receptor, ionotropic, kainate 2 (beta 2)): involved in, IMP (occurs in CL:0000044) PMID:31474366

Identifier: GO:0120169
Synonyms: sensory detection of cold stimulus during thermoception; sensory transduction of cold stimulus during thermoception; thermoception, sensory detection of cold stimulus; thermoception, sensory transduction of cold stimulus
Parent terms: is a detection of temperature stimulus involved in thermoception; part of sensory perception of cold stimulus
